Organism: Xenopus laevis
Source: Alliance of Genome Resources disease annotations
Evidence codes: IEA electronic annotation

Associated genes (1):
- vps33b.L (vacuolar protein sorting 33 homolog B L homeolog): implicated via orthology, IEA based on VPS33B (Hsa)

Disease: arthrogryposis, renal dysfunction, and cholestasis 1
An arthrogryposis, renal dysfunction, and cholestasis that has material basis in homozygous or compound heterozygous mutation in VPS33B on 15q26.1.
Identifier: DOID:0111353
Synonyms: ARCS1; biliary malformation with renal tubular insufficiency; cholestatic jaundice and renal tubular insufficiency; Lutz-Richner-Landolt syndrome; renal tubular insufficiency, cholestatic jaundice, and multiple congenital anomalies
Parent terms: is a ARC syndrome; is a Jaundice; is a Multiple Abnormalities
